Organism: Rattus norvegicus
Source: miEAA, GO Annotations mature

microRNAs (2):
- rno-miR-143-3p
- rno-miR-145-5p

microRNA set: negative regulation of smooth muscle cell proliferation (GO:0048662)
